microRNA set: negative regulation of myotube differentiation (GO:0010832)
Species: Mus musculus
Database: miEAA, GO Annotations mature

microRNAs (1):
mmu-miR-200b-3p
